Relations of Homo sapiens CCNF in curated interaction databases, through Pathway Commons (part 1 of 3)

CCNF interacts with AAAS (BioGRID) [PMID 36114006]; AAMP (BioGRID) [PMID 36114006]; AAR2 (BioGRID) [PMID 36114006]; AARS1 (BioGRID) [PMID 36114006]; AARSD1 (BioGRID) [PMID 36114006]; AASDHPPT (BioGRID) [PMID 36114006]; AASS (BioGRID) [PMID 36114006]; ABCB6 (BioGRID) [PMID 36114006]; ABCB7 (BioGRID) [PMID 36114006]; ABCD3 (BioGRID) [PMID 33729478, 36114006]; ABCE1 (BioGRID) [PMID 36114006]; ABCF1 (BioGRID) [PMID 36114006]; ABCF2 (BioGRID) [PMID 33729478, 36114006]; ABCF3 (BioGRID) [PMID 36114006]; ABHD12 (BioGRID) [PMID 36114006]; ABI1 (BioGRID) [PMID 36114006]; ABRAXAS2 (BioGRID) [PMID 36114006]; ACACA (BioGRID) [PMID 33729478, 36114006]; ACACB (BioGRID) [PMID 33729478, 36114006]; ACAD9 (BioGRID) [PMID 36114006]; ACADM (BioGRID) [PMID 36114006]; ACADSB (BioGRID) [PMID 36114006]; ACAT1 (BioGRID) [PMID 36114006]; ACBD3 (BioGRID) [PMID 36114006]; ACLY (BioGRID) [PMID 33729478, 36114006].
CCNF interacts with ACOT8 (BioGRID) [PMID 36114006]; ACOT9 (BioGRID) [PMID 36114006]; ACP1 (BioGRID) [PMID 36114006]; ACSL1 (BioGRID) [PMID 36114006]; ACSL3 (BioGRID) [PMID 36114006]; ACTB (BioGRID) [PMID 33729478, 36114006]; ACTG1 (BioGRID) [PMID 33729478, 36114006]; ACTL6A (BioGRID) [PMID 36114006]; ACTMAP (BioGRID) [PMID 36114006]; ACTN1 (BioGRID) [PMID 33729478, 36114006]; ACTN4 (BioGRID) [PMID 36114006]; ACTR1A (BioGRID) [PMID 33729478, 36114006]; ACTR2 (BioGRID) [PMID 36114006]; ACTR3 (BioGRID) [PMID 36114006]; ADAR (BioGRID) [PMID 33729478, 36114006]; ADD3 (BioGRID) [PMID 36114006]; ADGRL2 (BioGRID) [PMID 36114006]; ADPGK (BioGRID) [PMID 36114006]; ADRM1 (BioGRID) [PMID 33729478, 36114006]; ADSS2 (BioGRID) [PMID 36114006]; AFDN (BioGRID) [PMID 36114006]; AFG2A (BioGRID) [PMID 36114006]; AFG2B (BioGRID) [PMID 36114006]; AFG3L2 (BioGRID) [PMID 36114006]; AGAP1 (BioGRID) [PMID 36114006].
CCNF interacts with AGAP3 (BioGRID) [PMID 36114006]; AGK (BioGRID) [PMID 33729478, 36114006]; AGL (BioGRID) [PMID 36114006]; AGO2 (BioGRID) [PMID 36114006]; AGPAT4 (BioGRID) [PMID 36114006]; AGTRAP (BioGRID) [PMID 36114006]; AHCY (BioGRID) [PMID 36114006]; AHSA1 (BioGRID) [PMID 33729478, 36114006]; AIFM1 (BioGRID) [PMID 36114006]; AIMP2 (BioGRID) [PMID 36114006]; AIP (BioGRID) [PMID 36114006]; AK2 (BioGRID) [PMID 36114006]; AKAP1 (BioGRID) [PMID 36114006]; AKAP13 (BioGRID) [PMID 36114006]; AKAP8 (BioGRID) [PMID 36114006]; AKAP8L (BioGRID) [PMID 36114006]; AKT1 (BioGRID) [PMID 28954236]; AKT2 (BioGRID) [PMID 36114006]; ALB (BioGRID) [PMID 33729478]; ALDH16A1 (BioGRID) [PMID 36114006]; ALDH18A1 (BioGRID) [PMID 33729478, 36114006]; ALDH1A2 (BioGRID) [PMID 36114006]; ALDH1B1 (BioGRID) [PMID 36114006]; ALDH1L1 (BioGRID) [PMID 36114006]; ALDH1L2 (BioGRID) [PMID 36114006].
CCNF interacts with ALDH3A2 (BioGRID) [PMID 36114006]; ALDOA (BioGRID) [PMID 36114006]; ALDOC (BioGRID) [PMID 36114006]; ALG1 (BioGRID) [PMID 36114006]; ALYREF (BioGRID) [PMID 33729478, 36114006]; AMBRA1 (BioGRID) [PMID 33729478, 36114006]; AMOT (BioGRID) [PMID 36114006]; ANAPC1 (BioGRID) [PMID 36114006]; ANAPC5 (BioGRID) [PMID 36114006]; ANAPC7 (BioGRID) [PMID 36114006]; ANK2 (BioGRID) [PMID 36114006]; ANK3 (BioGRID) [PMID 36114006]; ANKHD1 (BioGRID) [PMID 33729478, 36114006]; ANKLE2 (BioGRID) [PMID 36114006]; ANKRD17 (BioGRID) [PMID 36114006]; ANKRD28 (BioGRID) [PMID 36114006]; ANKRD54 (BioGRID) [PMID 36114006]; ANKS1A (BioGRID) [PMID 36114006]; ANP32B (BioGRID) [PMID 33729478]; ANXA11 (BioGRID) [PMID 36114006]; ANXA2 (BioGRID) [PMID 36114006]; ANXA5 (BioGRID) [PMID 36114006]; ANXA6 (BioGRID) [PMID 36114006]; ANXA7 (BioGRID) [PMID 36114006]; AP1G1 (BioGRID) [PMID 36114006].
CCNF interacts with AP2A2 (BioGRID) [PMID 36114006]; AP2B1 (BioGRID) [PMID 36114006]; AP2M1 (BioGRID) [PMID 33729478, 36114006]; AP3B1 (BioGRID) [PMID 36114006]; AP3D1 (BioGRID) [PMID 36114006]; APOBEC3F (BioGRID) [PMID 36114006]; APOD (BioGRID) [PMID 33729478]; APOL2 (BioGRID) [PMID 33729478]; APRT (BioGRID) [PMID 33729478]; ARAF (BioGRID) [PMID 36114006]; ARAP1 (BioGRID) [PMID 36114006]; ARCN1 (BioGRID) [PMID 33729478, 36114006]; ARF4 (BioGRID) [PMID 33729478]; ARF6 (BioGRID) [PMID 36114006]; ARG1 (BioGRID) [PMID 36114006]; ARGLU1 (BioGRID) [PMID 36114006]; ARHGAP5 (BioGRID) [PMID 36114006]; ARHGAP8 (BioGRID) [PMID 36114006]; ARHGDIA (BioGRID) [PMID 33729478]; ARHGEF2 (BioGRID) [PMID 33729478, 36114006]; ARHGEF7 (BioGRID) [PMID 36114006]; ARID1A (BioGRID) [PMID 36114006]; ARIH1 (BioGRID) [PMID 36114006]; ARL1 (BioGRID) [PMID 36114006]; ARL13B (BioGRID) [PMID 36114006].
CCNF interacts with ARL2 (BioGRID) [PMID 36114006]; ARL6IP4 (BioGRID) [PMID 36114006]; ARMC6 (BioGRID) [PMID 33729478, 36114006]; ARPC1A (BioGRID) [PMID 36114006]; ARPC4 (BioGRID) [PMID 36114006]; ASCC2 (BioGRID) [PMID 36114006]; ASCC3 (BioGRID) [PMID 36114006]; ASNS (BioGRID) [PMID 36114006]; ASPSCR1 (BioGRID) [PMID 36114006]; ATAD3A (BioGRID) [PMID 33729478, 36114006]; ATAD3B (BioGRID) [PMID 36114006]; ATF1 (BioGRID) [PMID 36114006]; ATG2B (BioGRID) [PMID 36114006]; ATG3 (BioGRID) [PMID 36114006]; ATG4B (BioGRID) [PMID 36114006]; ATG9A (BioGRID) [PMID 36114006]; ATIC (BioGRID) [PMID 33729478]; ATOX1 (BioGRID) [PMID 36114006]; ATP13A1 (BioGRID) [PMID 36114006]; ATP1A1 (BioGRID) [PMID 36114006]; ATP1B1 (BioGRID) [PMID 36114006]; ATP2A2 (BioGRID) [PMID 36114006]; ATP2B1 (BioGRID) [PMID 36114006]; ATP2C1 (BioGRID) [PMID 36114006]; ATP5F1A (BioGRID) [PMID 33729478, 36114006].
CCNF interacts with ATP5F1B (BioGRID) [PMID 33729478, 36114006]; ATP5F1C (BioGRID) [PMID 33729478, 36114006]; ATP5MK (BioGRID) [PMID 36114006]; ATP5PO (BioGRID) [PMID 33729478, 36114006]; ATP6V1A (BioGRID) [PMID 33729478]; ATP6V1H (BioGRID) [PMID 33729478, 36114006]; ATXN10 (BioGRID) [PMID 36114006]; ATXN2 (BioGRID) [PMID 30254149, 36114006]; ATXN2L (BioGRID) [PMID 36114006]; AUP1 (BioGRID) [PMID 36114006]; AURKB (BioGRID) [PMID 33729478, 36114006]; B3GAT3 (BioGRID) [PMID 36114006]; BAG2 (BioGRID) [PMID 33729478, 36114006]; BAG3 (BioGRID) [PMID 36114006]; BAG4 (BioGRID) [PMID 36114006]; BAG5 (BioGRID) [PMID 36114006]; BAIAP2 (BioGRID) [PMID 36114006]; BANP (BioGRID) [PMID 33729478]; BCAP31 (BioGRID) [PMID 36114006]; BCAR1 (BioGRID) [PMID 36114006]; BCAS3 (BioGRID) [PMID 36114006]; BCAS4 (BioGRID) [PMID 36114006]; BCAT1 (BioGRID) [PMID 36114006]; BCKDHA (BioGRID) [PMID 36114006]; BCLAF1 (BioGRID) [PMID 36114006].
CCNF interacts with BCR (BioGRID) [PMID 36114006]; BIRC6 (BioGRID) [PMID 36114006]; BLMH (BioGRID) [PMID 33729478, 36114006]; BOP1 (BioGRID) [PMID 36114006]; BPNT1 (BioGRID) [PMID 36114006]; BRI3BP (BioGRID) [PMID 36114006]; BTRC (BioGRID) [PMID 36114006]; C11orf54 (BioGRID) [PMID 36114006]; C1QBP (BioGRID) [PMID 36114006]; C1orf35 (BioGRID) [PMID 36114006]; C2CD5 (BioGRID) [PMID 36114006]; C6orf120 (BioGRID) [PMID 36114006]; C8orf33 (BioGRID) [PMID 36114006]; CA2 (BioGRID) [PMID 36114006]; CACYBP (BioGRID) [PMID 36114006]; CAD (BioGRID) [PMID 33729478, 36114006]; CALM1 (BioGRID) [PMID 33729478, 36114006]; CALM2 (BioGRID) [PMID 33729478, 36114006]; CALM3 (BioGRID) [PMID 33729478, 36114006]; CALR (BioGRID) [PMID 33729478]; CAMK1 (BioGRID) [PMID 36114006]; CAMK2D (BioGRID) [PMID 36114006]; CAMSAP2 (BioGRID) [PMID 36114006]; CAMSAP3 (BioGRID) [PMID 33729478]; CAND1 (BioGRID) [PMID 36114006].
CCNF interacts with CAND2 (BioGRID) [PMID 36114006]; CANX (BioGRID) [PMID 33729478, 36114006]; CAP1 (BioGRID) [PMID 36114006]; CAPN2 (BioGRID) [PMID 36114006]; CAPNS1 (BioGRID) [PMID 33729478, 36114006]; CAPRIN1 (BioGRID) [PMID 36114006]; CAPZA1 (BioGRID) [PMID 33729478, 36114006]; CAPZA2 (BioGRID) [PMID 36114006]; CAPZB (BioGRID) [PMID 33729478, 36114006]; CARM1 (BioGRID) [PMID 36114006]; CASK (BioGRID) [PMID 36114006]; CASP14 (BioGRID) [PMID 33729478, 36114006]; CASP3 (BioGRID) [PMID 36114006]; CAST (BioGRID) [PMID 36114006]; CAT (BioGRID) [PMID 36114006]; CBL (BioGRID) [PMID 36114006]; CBS (BioGRID) [PMID 33729478]; CBX3 (BioGRID) [PMID 36114006]; CBX6 (BioGRID) [PMID 33729478]; CC2D1A (BioGRID) [PMID 36114006]; CCAR1 (BioGRID) [PMID 36114006]; CCAR2 (BioGRID) [PMID 33729478, 36114006]; CCDC125 (BioGRID) [PMID 36114006]; CCDC137 (BioGRID) [PMID 33729478]; CCDC47 (BioGRID) [PMID 36114006].
CCNF interacts with CCDC59 (BioGRID) [PMID 33729478]; CCDC6 (BioGRID) [PMID 36114006]; CCDC8 (BioGRID) [PMID 33729478]; CCNB1 (BIND/BioGRID/HPRD) [PMID 10716937, 36114006]; CCP110 (IntAct/DIP/BioGRID) [PMID 20596027, 22441691, 22632967, 23486064, 30254149, 35813202 and 1 more]; CCT2 (BioGRID) [PMID 36114006]; CCT3 (BioGRID) [PMID 33729478, 36114006]; CCT4 (BioGRID) [PMID 33729478]; CCT5 (BioGRID) [PMID 33729478, 36114006]; CCT7 (BioGRID) [PMID 33729478]; CCT8 (BioGRID) [PMID 33729478, 36114006]; CD2AP (BioGRID) [PMID 36114006]; CD2BP2 (BioGRID) [PMID 33729478]; CDC16 (BioGRID) [PMID 36114006]; CDC20 (BioGRID) [PMID 27653696]; CDC23 (BioGRID) [PMID 33729478]; CDC25C (BioGRID) [PMID 36114006]; CDC27 (BioGRID) [PMID 36114006]; CDC34 (BioGRID) [PMID 36114006]; CDC37 (BioGRID) [PMID 36114006]; CDC42 (BioGRID) [PMID 36114006]; CDC45 (BioGRID) [PMID 33729478, 36114006]; CDC5L (BioGRID) [PMID 36114006]; CDC6 (BioGRID) [PMID 26818844, 33961781, 36114006]; CDC7 (BioGRID) [PMID 33729478].
CCNF interacts with CDC73 (BioGRID) [PMID 33729478]; CDIPT (BioGRID) [PMID 36114006]; CDK1 (BioGRID/HPRD) [PMID 10716937, 33729478, 36114006]; CDK12 (BioGRID) [PMID 36114006]; CDK13 (BioGRID) [PMID 36114006]; CDK2 (BioGRID) [PMID 33729478]; CDK4 (BioGRID) [PMID 36114006]; CDK5 (BioGRID) [PMID 36114006]; CDKAL1 (BioGRID) [PMID 36114006]; CDKN2A (BioGRID) [PMID 33729478, 36114006]; CDS2 (BioGRID) [PMID 36114006]; CDT1 (BioGRID) [PMID 33729478, 36114006]; CDV3 (BioGRID) [PMID 36114006]; CELF1 (BioGRID) [PMID 36114006]; CEP170 (BioGRID) [PMID 36114006]; CEP55 (BioGRID) [PMID 36114006]; CEP97 (BioGRID) [PMID 36114006]; CEPT1 (BioGRID) [PMID 36114006]; CERS1 (BioGRID) [PMID 36114006]; CFL1 (BioGRID) [PMID 33729478, 36114006]; CHAC2 (BioGRID) [PMID 36114006]; CHAF1A (BioGRID) [PMID 36114006]; CHAF1B (BioGRID) [PMID 33729478, 36114006]; CHD1L (BioGRID) [PMID 36114006]; CHD4 (BioGRID) [PMID 36114006].
CCNF interacts with CHD8 (BioGRID) [PMID 33729478]; CHEK1 (BioGRID) [PMID 33729478]; CHERP (BioGRID) [PMID 36114006]; CHP1 (BioGRID) [PMID 36114006]; CHPT1 (BioGRID) [PMID 36114006]; CHTF18 (BioGRID) [PMID 36114006]; CHUK (BioGRID) [PMID 36114006]; CIAO1 (BioGRID) [PMID 36114006]; CIAO2B (BioGRID) [PMID 36114006]; CIAPIN1 (BioGRID) [PMID 36114006]; CIR1 (BioGRID) [PMID 36114006]; CISD1 (BioGRID) [PMID 36114006]; CKAP2 (BioGRID) [PMID 36114006]; CKAP4 (BioGRID) [PMID 36114006]; CKAP5 (BioGRID) [PMID 36114006]; CKB (BioGRID) [PMID 33729478, 36114006]; CLASP1 (BioGRID) [PMID 36114006]; CLASP2 (BioGRID) [PMID 33729478, 36114006]; CLGN (BioGRID) [PMID 36114006]; CLN6 (BioGRID) [PMID 36114006]; CLPB (BioGRID) [PMID 36114006]; CLPTM1 (BioGRID) [PMID 33729478]; CLPTM1L (BioGRID) [PMID 36114006]; CLPX (BioGRID) [PMID 36114006]; CLTA (BioGRID) [PMID 36114006].
CCNF interacts with CLTB (BioGRID) [PMID 36114006]; CLTC (BioGRID) [PMID 36114006]; CLUH (BioGRID) [PMID 36114006]; CMBL (BioGRID) [PMID 36114006]; CMTR1 (BioGRID) [PMID 36114006]; CNBP (BioGRID) [PMID 33729478]; CNDP2 (BioGRID) [PMID 36114006]; CNN3 (BioGRID) [PMID 36114006]; CNNM2 (BioGRID) [PMID 36114006]; CNNM3 (BioGRID) [PMID 36114006]; CNNM4 (BioGRID) [PMID 36114006]; CNOT1 (BioGRID) [PMID 36114006]; CNOT11 (BioGRID) [PMID 33729478]; CNOT2 (BioGRID) [PMID 36114006]; CNOT9 (BioGRID) [PMID 36114006]; CNP (BioGRID) [PMID 36114006]; COASY (BioGRID) [PMID 36114006]; COPA (BioGRID) [PMID 33729478, 36114006]; COPB1 (BioGRID) [PMID 36114006]; COPB2 (BioGRID) [PMID 36114006]; COPG2 (BioGRID) [PMID 36114006]; COPS2 (BioGRID) [PMID 36114006]; COPS3 (BioGRID) [PMID 36114006]; COPZ1 (BioGRID) [PMID 36114006]; COQ8A (BioGRID) [PMID 36114006].
CCNF interacts with COQ8B (BioGRID) [PMID 36114006]; CORO1C (BioGRID) [PMID 36114006]; COX15 (BioGRID) [PMID 36114006]; COX6B1 (BioGRID) [PMID 33729478]; COX6C (BioGRID) [PMID 33729478]; CPNE3 (BioGRID) [PMID 36114006]; CPOX (BioGRID) [PMID 36114006]; CPSF1 (BioGRID) [PMID 36114006]; CPSF2 (BioGRID) [PMID 36114006]; CPSF3 (BioGRID) [PMID 36114006]; CPSF6 (BioGRID) [PMID 36114006]; CPSF7 (BioGRID) [PMID 36114006]; CPVL (BioGRID) [PMID 36114006]; CRNKL1 (BioGRID) [PMID 33729478]; CS (BioGRID) [PMID 33729478]; CSDE1 (BioGRID) [PMID 36114006]; CSE1L (BioGRID) [PMID 33729478, 36114006]; CSNK1A1 (BioGRID) [PMID 36114006]; CSNK1E (BioGRID) [PMID 33729478]; CSNK2A2 (BioGRID) [PMID 36114006]; CSNK2B (BioGRID) [PMID 33729478]; CSRP2 (BioGRID) [PMID 36114006]; CSTB (BioGRID) [PMID 36114006]; CSTF2 (BioGRID) [PMID 33729478]; CTBP1 (BioGRID) [PMID 36114006].
CCNF interacts with CTBP2 (BioGRID) [PMID 36114006]; CTH (BioGRID) [PMID 33729478]; CTNNB1 (BioGRID) [PMID 36114006]; CTNND1 (BioGRID) [PMID 33729478, 36114006]; CTPS1 (BioGRID) [PMID 36114006]; CTSB (BioGRID) [PMID 36114006]; CTSZ (BioGRID) [PMID 36114006]; CTTN (BioGRID) [PMID 36114006]; CTU2 (BioGRID) [PMID 36114006]; CUL1 (IntAct/DIP/BioGRID) [PMID 20596027, 21640084, 22632967, 23319600, 28954236, 29103612 and 5 more]; CUL2 (BioGRID) [PMID 36114006]; CUL5 (BioGRID) [PMID 36114006]; CXCR6 (BioGRID) [PMID 36114006]; CYBA (BioGRID) [PMID 36114006]; CYC1 (BioGRID) [PMID 36114006]; CYCS (BioGRID) [PMID 33729478]; CYFIP1 (BioGRID) [PMID 36114006]; CYP51A1 (BioGRID) [PMID 36114006]; DAP3 (BioGRID) [PMID 36114006]; DARS1 (BioGRID) [PMID 36114006]; DARS2 (BioGRID) [PMID 36114006]; DBN1 (BioGRID) [PMID 33729478, 36114006]; DBNL (BioGRID) [PMID 33729478, 36114006]; DCAF10 (BioGRID) [PMID 36114006]; DCAF11 (BioGRID) [PMID 36114006].
CCNF interacts with DCAF7 (BioGRID) [PMID 36114006]; DCAF8 (BioGRID) [PMID 36114006]; DCD (BioGRID) [PMID 36114006]; DCP1A (BioGRID) [PMID 36114006]; DCP2 (BioGRID) [PMID 36114006]; DCTN2 (BioGRID) [PMID 36114006]; DDB1 (BioGRID) [PMID 33729478, 36114006]; DDI2 (BioGRID) [PMID 36114006]; DDOST (BioGRID) [PMID 36114006]; DDTL (BioGRID) [PMID 33729478]; DDX1 (BioGRID) [PMID 36114006]; DDX17 (BioGRID) [PMID 36114006]; DDX18 (BioGRID) [PMID 33729478]; DDX20 (BioGRID) [PMID 33729478, 36114006]; DDX21 (BioGRID) [PMID 33729478, 36114006]; DDX23 (BioGRID) [PMID 36114006]; DDX24 (BioGRID) [PMID 33729478, 36114006]; DDX27 (BioGRID) [PMID 33729478]; DDX39B (BioGRID) [PMID 33729478]; DDX41 (BioGRID) [PMID 36114006]; DDX42 (BioGRID) [PMID 36114006]; DDX47 (BioGRID) [PMID 33729478]; DDX5 (BioGRID) [PMID 36114006]; DDX51 (BioGRID) [PMID 33729478]; DDX54 (BioGRID) [PMID 33729478].
CCNF interacts with DDX56 (BioGRID) [PMID 33729478]; DDX6 (BioGRID) [PMID 36114006]; DECR2 (BioGRID) [PMID 36114006]; DEDD2 (BioGRID) [PMID 33729478]; DENND4A (BioGRID) [PMID 36114006]; DENR (BioGRID) [PMID 36114006]; DGCR6 (BioGRID) [PMID 33729478]; DGKE (BioGRID) [PMID 36114006]; DHCR24 (BioGRID) [PMID 36114006]; DHFR (BioGRID) [PMID 33729478]; DHRS13 (BioGRID) [PMID 36114006]; DHRS7B (BioGRID) [PMID 36114006]; DHX15 (BioGRID) [PMID 33729478, 36114006]; DHX29 (BioGRID) [PMID 36114006]; DHX30 (BioGRID) [PMID 33729478, 36114006]; DHX32 (BioGRID) [PMID 36114006]; DHX33 (BioGRID) [PMID 33729478]; DHX36 (BioGRID) [PMID 36114006]; DHX38 (BioGRID) [PMID 36114006]; DHX9 (BioGRID) [PMID 33729478, 36114006]; DIAPH1 (BioGRID) [PMID 36114006]; DICER1 (BioGRID) [PMID 36114006]; DIDO1 (BioGRID) [PMID 33729478, 36114006]; DIMT1 (BioGRID) [PMID 36114006]; DLAT (BioGRID) [PMID 36114006].
CCNF interacts with DLD (BioGRID) [PMID 36114006]; DLG1 (BioGRID) [PMID 36114006]; DLGAP5 (BioGRID) [PMID 36114006]; DMAC2 (BioGRID) [PMID 36114006]; DMXL1 (BioGRID) [PMID 36114006]; DMXL2 (BioGRID) [PMID 36114006]; DNAAF5 (BioGRID) [PMID 36114006]; DNAJA1 (BioGRID) [PMID 33729478, 36114006]; DNAJA2 (BioGRID) [PMID 33729478, 36114006]; DNAJA3 (BioGRID) [PMID 36114006]; DNAJB1 (BioGRID) [PMID 33729478]; DNAJB11 (BioGRID) [PMID 36114006]; DNAJB12 (BioGRID) [PMID 36114006]; DNAJB3 (BioGRID) [PMID 33729478]; DNAJC10 (BioGRID) [PMID 36114006]; DNAJC12 (BioGRID) [PMID 36114006]; DNAJC16 (BioGRID) [PMID 36114006]; DNAJC18 (BioGRID) [PMID 36114006]; DNAJC2 (BioGRID) [PMID 33729478]; DNAJC30 (BioGRID) [PMID 33729478]; DNAJC7 (BioGRID) [PMID 33729478, 36114006]; DNM1L (BioGRID) [PMID 36114006]; DNMT1 (BioGRID) [PMID 36114006]; DNPH1 (BioGRID) [PMID 33729478]; DOCK11 (BioGRID) [PMID 36114006].
CCNF interacts with DOCK7 (BioGRID) [PMID 36114006]; DPF2 (BioGRID) [PMID 36114006]; DPM1 (BioGRID) [PMID 36114006]; DPYSL2 (BioGRID) [PMID 33729478, 36114006]; DPYSL3 (BioGRID) [PMID 36114006]; DPYSL5 (BioGRID) [PMID 36114006]; DRG1 (BioGRID) [PMID 36114006]; DRG2 (BioGRID) [PMID 36114006]; DSC1 (BioGRID) [PMID 33729478, 36114006]; DSG1 (BioGRID) [PMID 33729478, 36114006]; DSG2 (BioGRID) [PMID 33729478, 36114006]; DSN1 (BioGRID) [PMID 33729478]; DSP (BioGRID) [PMID 36114006]; DTL (BioGRID) [PMID 33729478]; DTWD2 (BioGRID) [PMID 36114006]; DTX3L (BioGRID) [PMID 36114006]; DYNC1H1 (BioGRID) [PMID 36114006]; DYNC1I2 (BioGRID) [PMID 36114006]; DYNC2H1 (BioGRID) [PMID 36114006]; DYNLL1 (BioGRID) [PMID 36114006]; DYNLL2 (BioGRID) [PMID 36114006]; DYNLT1 (BioGRID) [PMID 36114006]; E2F1 (BioGRID) [PMID 31130363]; E2F2 (BioGRID) [PMID 31130363]; E2F3 (BioGRID) [PMID 31130363].
CCNF interacts with E2F7 (BioGRID) [PMID 31475738]; E2F8 (BioGRID) [PMID 31475738]; EARS2 (BioGRID) [PMID 36114006]; EBNA1BP2 (BioGRID) [PMID 33729478]; ECD (BioGRID) [PMID 36114006]; ECH1 (BioGRID) [PMID 33729478]; ECHDC1 (BioGRID) [PMID 36114006]; ECM1 (BioGRID) [PMID 36114006]; ECPAS (BioGRID) [PMID 36114006]; EDC3 (BioGRID) [PMID 36114006]; EDC4 (BioGRID) [PMID 36114006]; EEF1A1 (BioGRID) [PMID 36114006]; EEF1A2 (BioGRID) [PMID 36114006]; EEF1B2 (BioGRID) [PMID 33729478, 36114006]; EEF1D (BioGRID) [PMID 36114006]; EEF1G (BioGRID) [PMID 33729478, 36114006]; EFTUD2 (BioGRID) [PMID 36114006]; EIF2A (BioGRID) [PMID 36114006]; EIF2AK4 (BioGRID) [PMID 36114006]; EIF2B1 (BioGRID) [PMID 36114006]; EIF2B3 (BioGRID) [PMID 36114006]; EIF2B4 (BioGRID) [PMID 33729478, 36114006]; EIF2B5 (BioGRID) [PMID 36114006]; EIF2D (BioGRID) [PMID 33729478]; EIF2S1 (BioGRID) [PMID 33729478, 36114006].
CCNF interacts with EIF2S3 (BioGRID) [PMID 33729478, 36114006]; EIF3A (BioGRID) [PMID 36114006]; EIF3B (BioGRID) [PMID 33729478, 36114006]; EIF3C (BioGRID) [PMID 36114006]; EIF3E (BioGRID) [PMID 36114006]; EIF3G (BioGRID) [PMID 36114006]; EIF3H (BioGRID) [PMID 33729478]; EIF3I (BioGRID) [PMID 33729478, 36114006]; EIF3J (BioGRID) [PMID 36114006]; EIF3K (BioGRID) [PMID 33729478, 36114006]; EIF3L (BioGRID) [PMID 33729478, 36114006]; EIF3M (BioGRID) [PMID 36114006]; EIF4A1 (BioGRID) [PMID 36114006]; EIF4A2 (BioGRID) [PMID 33729478]; EIF4A3 (BioGRID) [PMID 33729478, 36114006]; EIF4B (BioGRID) [PMID 36114006]; EIF4E2 (BioGRID) [PMID 36114006]; EIF4G1 (BioGRID) [PMID 36114006]; EIF4G2 (BioGRID) [PMID 33729478, 36114006]; EIF5 (BioGRID) [PMID 36114006]; EIF5A (BioGRID) [PMID 36114006]; EIF5A2 (BioGRID) [PMID 33729478]; EIF6 (BioGRID) [PMID 33729478, 36114006]; ELAVL1 (BioGRID) [PMID 36114006]; ELOC (BioGRID) [PMID 36114006].
CCNF interacts with ELP1 (BioGRID) [PMID 33729478, 36114006]; ELP2 (BioGRID) [PMID 36114006]; ELP3 (BioGRID) [PMID 36114006]; EMD (BioGRID) [PMID 33729478, 36114006]; ENO1 (BioGRID) [PMID 33729478, 36114006]; ENPP1 (BioGRID) [PMID 36114006]; ENTR1 (BioGRID) [PMID 36114006]; EPB41 (BioGRID) [PMID 36114006]; EPB41L2 (BioGRID) [PMID 36114006]; EPHX4 (BioGRID) [PMID 36114006]; EPM2AIP1 (BioGRID) [PMID 36114006]; EPPK1 (BioGRID) [PMID 36114006]; EPRS1 (BioGRID) [PMID 36114006]; EPS15 (BioGRID) [PMID 36114006]; ERAL1 (BioGRID) [PMID 36114006]; ERBB2 (BioGRID) [PMID 36114006]; ERCC6L (BioGRID) [PMID 36114006]; ERGIC1 (BioGRID) [PMID 36114006]; ERH (BioGRID) [PMID 36114006]; ERLIN2 (BioGRID) [PMID 36114006]; ERO1A (BioGRID) [PMID 36114006]; ERP29 (BioGRID) [PMID 33729478]; ERP44 (BioGRID) [PMID 36114006]; ESS2 (BioGRID) [PMID 33729478]; ESYT1 (BioGRID) [PMID 36114006].
CCNF interacts with ESYT2 (BioGRID) [PMID 36114006]; ETFA (BioGRID) [PMID 33729478, 36114006]; EWSR1 (BioGRID) [PMID 36114006]; EXD2 (BioGRID) [PMID 36114006]; EXO1 (BioGRID) [PMID 33729478]; EXOC4 (BioGRID) [PMID 36114006]; EXOC7 (BioGRID) [PMID 36114006]; EXOSC10 (BioGRID) [PMID 36114006]; EXOSC4 (BioGRID) [PMID 36114006]; EXOSC6 (BioGRID) [PMID 33729478, 36114006]; EZR (BioGRID) [PMID 36114006]; FABP5 (BioGRID) [PMID 33729478]; FADS2 (BioGRID) [PMID 36114006]; FAF2 (BioGRID) [PMID 36114006]; FAM110D (BioGRID) [PMID 33961781]; FAM120A (BioGRID) [PMID 36114006]; FAM120B (BioGRID) [PMID 33729478, 36114006]; FAM131B (BioGRID) [PMID 36114006]; FAM98A (BioGRID) [PMID 36114006]; FAM98B (BioGRID) [PMID 36114006]; FAM98C (BioGRID) [PMID 36114006]; FANCD2 (BioGRID) [PMID 36114006]; FANCG (BioGRID) [PMID 33729478]; FANCI (BioGRID) [PMID 36114006]; FAR1 (BioGRID) [PMID 33729478, 36114006].
CCNF interacts with FAR2 (BioGRID) [PMID 36114006]; FARP2 (BioGRID) [PMID 36114006]; FARSA (BioGRID) [PMID 33729478, 36114006]; FARSB (BioGRID) [PMID 36114006]; FAS (BioGRID) [PMID 36114006]; FASN (BioGRID) [PMID 33729478, 36114006]; FASTKD1 (BioGRID) [PMID 36114006]; FASTKD2 (BioGRID) [PMID 36114006]; FASTKD5 (BioGRID) [PMID 36114006]; FAU (BioGRID) [PMID 33729478, 36114006]; FBL (BioGRID) [PMID 33729478, 36114006]; FBXL12 (BioGRID) [PMID 36114006]; FBXO22 (BioGRID) [PMID 36114006]; FBXO3 (BioGRID) [PMID 36114006]; FBXW11 (BioGRID) [PMID 33729478]; FCHO2 (BioGRID) [PMID 36114006]; FDFT1 (BioGRID) [PMID 36114006]; FDPS (BioGRID) [PMID 36114006]; FEN1 (BioGRID) [PMID 33729478, 36114006]; FHOD1 (BioGRID) [PMID 36114006]; FKBP11 (BioGRID) [PMID 36114006]; FKBP1A (BioGRID) [PMID 33729478, 36114006]; FKBP3 (BioGRID) [PMID 36114006]; FKBP4 (BioGRID) [PMID 33729478, 36114006]; FKBP8 (BioGRID) [PMID 36114006].
CCNF interacts with FLAD1 (BioGRID) [PMID 36114006]; FLG2 (BioGRID) [PMID 33729478]; FLII (BioGRID) [PMID 33729478, 36114006]; FLNA (BioGRID) [PMID 36114006]; FLNB (BioGRID) [PMID 36114006]; FMR1 (BioGRID) [PMID 36114006]; FN3KRP (BioGRID) [PMID 36114006]; FTO (BioGRID) [PMID 36114006]; FTSJ1 (BioGRID) [PMID 36114006]; FTSJ3 (BioGRID) [PMID 36114006]; FUBP1 (BioGRID) [PMID 36114006]; FUBP3 (BioGRID) [PMID 36114006]; FUS (BioGRID) [PMID 36114006]; FXR1 (BioGRID) [PMID 33729478, 36114006]; FXR2 (BioGRID) [PMID 36114006]; FYTTD1 (BioGRID) [PMID 33729478]; FZR1 (BioGRID) [PMID 27653696]; G3BP1 (BioGRID) [PMID 30254149, 36114006]; G3BP2 (BioGRID) [PMID 36114006]; G6PD (BioGRID) [PMID 36114006]; GAK (BioGRID) [PMID 36114006]; GALK1 (BioGRID) [PMID 36114006]; GANAB (BioGRID) [PMID 36114006]; GAPDH (BioGRID) [PMID 36114006]; GAPVD1 (BioGRID) [PMID 36114006].
CCNF interacts with GAR1 (BioGRID) [PMID 33729478, 36114006]; GARRE1 (BioGRID) [PMID 36114006]; GARS1 (BioGRID) [PMID 36114006]; GATAD2A (BioGRID) [PMID 33729478, 36114006]; GATAD2B (BioGRID) [PMID 33729478]; GBF1 (BioGRID) [PMID 36114006]; GCDH (BioGRID) [PMID 36114006]; GCLM (BioGRID) [PMID 36114006]; GCN1 (BioGRID) [PMID 36114006]; GDI2 (BioGRID) [PMID 36114006]; GEMIN2 (BioGRID) [PMID 36114006]; GEMIN4 (BioGRID) [PMID 33729478, 36114006]; GEMIN5 (BioGRID) [PMID 36114006]; GET1 (BioGRID) [PMID 36114006]; GFER (BioGRID) [PMID 33729478]; GFPT1 (BioGRID) [PMID 36114006]; GGH (BioGRID) [PMID 36114006]; GGT7 (BioGRID) [PMID 36114006]; GIGYF2 (BioGRID) [PMID 36114006]; GIT1 (BioGRID) [PMID 36114006]; GJA8 (BioGRID) [PMID 33729478]; GK (BioGRID) [PMID 36114006]; GLDC (BioGRID) [PMID 36114006]; GLMN (BioGRID) [PMID 36114006]; GLO1 (BioGRID) [PMID 36114006].
CCNF interacts with GLRX3 (BioGRID) [PMID 36114006]; GLT8D1 (BioGRID) [PMID 36114006]; GLUL (BioGRID) [PMID 36114006]; GMNN (BioGRID) [PMID 36114006]; GMPPA (BioGRID) [PMID 33729478, 36114006]; GMPPB (BioGRID) [PMID 36114006]; GMPS (BioGRID) [PMID 36114006]; GNA11 (BioGRID) [PMID 36114006]; GNAI1 (BioGRID) [PMID 33729478, 36114006]; GNAI2 (BioGRID) [PMID 33729478]; GNAI3 (BioGRID) [PMID 33729478, 36114006]; GNAS (BioGRID) [PMID 33729478]; GNB1 (BioGRID) [PMID 33729478]; GNB1L (BioGRID) [PMID 36114006]; GNB2 (BioGRID) [PMID 33729478]; GNG12 (BioGRID) [PMID 33729478]; GNL3 (BioGRID) [PMID 33729478]; GNL3L (BioGRID) [PMID 36114006]; GNPAT (BioGRID) [PMID 36114006]; GNPDA1 (BioGRID) [PMID 36114006]; GOLPH3 (BioGRID) [PMID 36114006]; GPAT3 (BioGRID) [PMID 36114006]; GPATCH1 (BioGRID) [PMID 36114006]; GPC3 (BioGRID) [PMID 36114006]; GPC4 (BioGRID) [PMID 36114006].
CCNF interacts with GPD2 (BioGRID) [PMID 36114006]; GPHN (BioGRID) [PMID 36114006]; GPN1 (BioGRID) [PMID 33729478]; GPS1 (BioGRID) [PMID 33729478, 36114006]; GPX8 (BioGRID) [PMID 36114006]; GRAMD1A (BioGRID) [PMID 36114006]; GRSF1 (BioGRID) [PMID 36114006]; GSDMA (BioGRID) [PMID 33729478, 36114006]; GSPT1 (BioGRID) [PMID 36114006]; GSR (BioGRID) [PMID 36114006]; GSTM3 (BioGRID) [PMID 36114006]; GSTO1 (BioGRID) [PMID 36114006]; GTF2H2 (BioGRID) [PMID 33729478]; GTF2I (BioGRID) [PMID 33729478, 36114006]; GTF3C1 (BioGRID) [PMID 36114006]; GTF3C2 (BioGRID) [PMID 36114006]; GTF3C3 (BioGRID) [PMID 33729478]; GTF3C5 (BioGRID) [PMID 36114006]; GTPBP1 (BioGRID) [PMID 36114006]; GTPBP4 (BioGRID) [PMID 33729478, 36114006]; H1-0 (BioGRID) [PMID 36114006]; H1-10 (BioGRID) [PMID 36114006]; H1-2 (BioGRID) [PMID 36114006]; H2AC11 (BioGRID) [PMID 33729478]; H2AC13 (BioGRID) [PMID 33729478].
CCNF interacts with H2AC15 (BioGRID) [PMID 33729478]; H2AC16 (BioGRID) [PMID 33729478]; H2AC17 (BioGRID) [PMID 33729478]; H2AC20 (BioGRID) [PMID 36114006]; H2AC6 (BioGRID) [PMID 36114006]; H2AZ2 (BioGRID) [PMID 33729478]; H2BC1 (BioGRID) [PMID 36114006]; H2BC12 (BioGRID) [PMID 33729478]; H2BC15 (BioGRID) [PMID 36114006]; H2BC18 (BioGRID) [PMID 33729478]; H2BC21 (BioGRID) [PMID 33729478]; H2BC5 (BioGRID) [PMID 36114006]; H3-3A (BioGRID) [PMID 33729478]; H3-3B (BioGRID) [PMID 33729478]; H3-7 (BioGRID) [PMID 36114006]; H3C1 (BioGRID) [PMID 33729478]; H3C10 (BioGRID) [PMID 33729478]; H3C11 (BioGRID) [PMID 33729478]; H3C12 (BioGRID) [PMID 33729478]; H3C2 (BioGRID) [PMID 33729478]; H3C3 (BioGRID) [PMID 33729478]; H3C4 (BioGRID) [PMID 33729478]; H3C6 (BioGRID) [PMID 33729478]; H3C7 (BioGRID) [PMID 33729478]; H3C8 (BioGRID) [PMID 33729478].